norepinephrine uptake
Macaca mulatta, Gene Ontology annotations

The directed movement of norepinephrine into a cell, typically presynaptic neurons or glial cells. Norepinephrine (3,4-dihydroxyphenyl-2-aminoethanol) is a hormone secreted by the adrenal medulla and a neurotransmitter in the sympathetic peripheral nervous system and in some tracts of the CNS. It is also the biosynthetic precursor of epinephrine.

Identifier: GO:0051620
Synonyms: levarterenol reuptake; levarterenol uptake; noradrenaline reuptake; noradrenaline uptake; norepinephrine import; norepinephrine reuptake
Parent terms: is a catecholamine uptake
Aspect: biological process
Evidence codes: IEA electronic annotation

Genes annotated directly: involved in, IEA (5):
- SLC22A1 (solute carrier family 22 member 1)
- SLC29A4 (solute carrier family 29 member 4)
- SLC22A3 (solute carrier family 22 member 3)
- SLC22A2 (solute carrier family 22 member 2)
- SLC6A2 (solute carrier family 6 member 2)
